small submandibular ganglion
Mus musculus, Mouse Genome Informatics, Mammalian Phenotype annotations of single-gene genotypes

reduced size of the small parasympathetic ganglion of the lingual nerve

Identifier: MP:0001036
Synonyms: small submandibular ganglia; small submaxillary ganglion
Parent terms: is a abnormal submandibular ganglion morphology

Genes whose perturbation gives this phenotype (2):
- Gfra2 (glial cell line derived neurotrophic factor family receptor alpha 2): Gfra2<tm1Msa>/Gfra2<tm1Msa> PMID:10069331
- Phox2a (paired-like homeobox 2a): Phox2a<tm1.1Sgu>/Phox2a<tm1.1Sgu> PMID:10882479; Phox2a<tm1Jbr>/Phox2a<tm1Jbr> PMID:9115735
